Organism: Homo sapiens
Source: Enrichr library Rare Diseases GeneRIF Gene Lists
Set type: genes associated with a disease
Resource: https://www.ncbi.nlm.nih.gov/gene/about-generif

Genes (19):
- ARL13B (ARF like GTPase 13B)
- ATXN10 (ataxin 10)
- B9D1 (B9 domain containing 1)
- CC2D2A (coiled-coil and C2 domain containing 2A)
- CPLANE1 (ciliogenesis and planar polarity effector complex subunit 1)
- CSPP1 (centrosome and spindle pole associated protein 1)
- EVC2 (EvC ciliary complex subunit 2)
- EXOC4 (exocyst complex component 4)
- INPP5E (inositol polyphosphate-5-phosphatase E)
- MICAL3 (microtubule associated monooxygenase, calponin and LIM domain containing 3)
- MKS1 (MKS transition zone complex subunit 1)
- NINL (ninein like)
- RAB8A (RAB8A, member RAS oncogene family)
- SHH (sonic hedgehog signaling molecule)
- TCTN1 (tectonic family member 1)
- TCTN2 (tectonic family member 2)
- TMEM107 (transmembrane protein 107)
- TMEM231 (transmembrane protein 231)
- TMEM67 (transmembrane protein 67)

Gene list: Meckel syndrome type1
